# IL-1 signaling pathway(Homo sapiens)

Organism: Homo sapiens
Source: Harmonizome dataset WikiPathways Pathways 2014
Set type: pathway

Genes (58):
- UBE2N (ubiquitin conjugating enzyme E2 N)
- MAP2K1 (mitogen-activated protein kinase kinase 1)
- AKT1 (AKT serine/threonine kinase 1)
- PIK3R2 (phosphoinositide-3-kinase regulatory subunit 2)
- IL1A (interleukin 1 alpha)
- IRAK4 (interleukin 1 receptor associated kinase 4)
- MYD88 (MYD88 innate immune signal transduction adaptor)
- MAP2K7 (mitogen-activated protein kinase kinase 7)
- PELI1 (pellino E3 ubiquitin protein ligase 1)
- REL (REL proto-oncogene, NF-kB subunit)
- IRAK1 (interleukin 1 receptor associated kinase 1)
- PTPN11 (protein tyrosine phosphatase non-receptor type 11)
- UBE2V1 (ubiquitin conjugating enzyme E2 V1)
- MAP3K3 (mitogen-activated protein kinase kinase kinase 3)
- PIK3R1 (phosphoinositide-3-kinase regulatory subunit 1)
- NFKB1 (nuclear factor kappa B subunit 1)
- PEDS1 (plasmanylethanolamine desaturase 1)
- MAPK3 (mitogen-activated protein kinase 3)
- IL1R1 (interleukin 1 receptor type 1)
- IRAK2 (interleukin 1 receptor associated kinase 2)
- MAP2K3 (mitogen-activated protein kinase kinase 3)
- IRAK3 (interleukin 1 receptor associated kinase 3)
- MAP3K2 (mitogen-activated protein kinase kinase kinase 2)
- MAP3K1 (mitogen-activated protein kinase kinase kinase 1)
- MAP2K2 (mitogen-activated protein kinase kinase 2)
- ATF2 (activating transcription factor 2)
- PEDS1-UBE2V1 (PEDS1-UBE2V1 readthrough)
- MAP2K4 (mitogen-activated protein kinase kinase 4)
- MAPK14 (mitogen-activated protein kinase 14)
- TAB3 (TGF-beta activated kinase 1 (MAP3K7) binding protein 3)
- MAPK1 (mitogen-activated protein kinase 1)
- MAPK8 (mitogen-activated protein kinase 8)
- TAB1 (TGF-beta activated kinase 1 (MAP3K7) binding protein 1)
- IL1RAP (interleukin 1 receptor accessory protein)
- MAPKAPK2 (MAPK activated protein kinase 2)
- MAP2K6 (mitogen-activated protein kinase kinase 6)
- PELI2 (pellino E3 ubiquitin protein ligase family member 2)
- HSPB2 (heat shock protein family B (small) member 2)
- JUN (Jun proto-oncogene, AP-1 transcription factor subunit)
- CCL2 (C-C motif chemokine ligand 2)
- MAP3K7 (mitogen-activated protein kinase kinase kinase 7)
- LOC100996792 (dual specificity mitogen-activated protein kinase kinase 3 pseudogene)
- CHUK (component of inhibitor of nuclear factor kappa B kinase complex)
- TAB2 (TGF-beta activated kinase 1 (MAP3K7) binding protein 2)
- IL1B (interleukin 1 beta)
- TOLLIP (toll interacting protein)
- MAPK9 (mitogen-activated protein kinase 9)
- C11orf52 (chromosome 11 open reading frame 52)
- NFKBIA (NFKB inhibitor alpha)
- NFKBIB (NFKB inhibitor beta)
- RELA (RELA proto-oncogene, NF-kB subunit)
- PLCG1 (phospholipase C gamma 1)
- IKBKB (inhibitor of nuclear factor kappa B kinase subunit beta)
- PRKCZ (protein kinase C zeta)
- IKBKG (inhibitor of nuclear factor kappa B kinase regulatory subunit gamma)
- SQSTM1 (sequestosome 1)
- TRAF6 (TNF receptor associated factor 6)
- ECSIT (ECSIT signaling integrator)

Link: http://www.wikipathways.org/instance/WP195_r79965
